activin receptor signaling pathway
Homo sapiens, Harmonizome dataset GO Biological Process Annotations

A series of molecular signals initiated by the binding of an extracellular ligand to an activin receptor on the surface of a target cell, and ending with regulation of a downstream cellular process, e.g. transcription. (Gene Ontology, GO_0032924)

Link: http://amigo.geneontology.org/amigo/term/GO:0032924
Set type: biological process
Association: gene-biological process associations from curated gene annotations
Measurement: association by literature curation

Genes (21):
- ACVR1 (activin A receptor type 1)
- ACVR1B (activin A receptor type 1B)
- ACVR1C (activin A receptor type 1C)
- ACVR2A (activin A receptor type 2A)
- ACVR2B (activin A receptor type 2B)
- ACVRL1 (activin A receptor like type 1)
- BMP10 (bone morphogenetic protein 10)
- BMPR2 (bone morphogenetic protein receptor type 2)
- CFC1 (cryptic, EGF-CFC family member 1)
- CITED2 (Cbp/p300 interacting transactivator with ED-rich tail 2)
- FOXH1 (forkhead box H1)
- GDF2 (growth differentiation factor 2)
- GDF6 (growth differentiation factor 6)
- GDF7 (growth differentiation factor 7)
- INHBA (inhibin subunit beta A)
- INHBB (inhibin subunit beta B)
- NODAL (nodal growth differentiation factor)
- SMAD2 (SMAD family member 2)
- SMAD3 (SMAD family member 3)
- TGFBR1 (transforming growth factor beta receptor 1)
- TGIF1 (TGFB induced factor homeobox 1)
